GO term: response to humidity
Species: Arabidopsis thaliana
Database: Gene Ontology annotations
Description: Any process that results in a change in state or activity of a cell or an organism (in terms of movement, secretion, enzyme production, gene expression, etc.) as a result of a humidity stimulus, moisture in the atmosphere.
Identifier: GO:0009270
Parent terms: is a response to water
Child terms with annotated genes: response to low humidity (4)
Aspect: biological process
Evidence codes: IMP mutant phenotype

Genes annotated directly (2):
- BON1 (Calcium-dependent phospholipid-binding Copine family protein): acts upstream of or within, IMP PMID:11595798
- OZS1 (C4-dicarboxylate transporter/malic acid transport protein): acts upstream of or within, IMP PMID:18305484

Further genes annotated to more specific terms (4):
- AT2G23110 (Late embryogenesis abundant protein, group 6)
- FMA (basic helix-loop-helix (bHLH) DNA-binding superfamily protein)
- RHS13 (root hair specific 13)
- SPCH (basic helix-loop-helix (bHLH) DNA-binding superfamily protein)
